Relations of Homo sapiens TMEM14DP in curated interaction databases, through Pathway Commons

TMEM14DP interacts with SH2D3C (IntAct/BioGRID) [PMID 31980649].